Set: BAZ1B
Species: Homo sapiens
Database: Harmonizome dataset Pathway Commons Protein-Protein Interactions
Description: bromodomain adjacent to zinc finger domain, 1B. This gene encodes a member of the bromodomain protein family. The bromodomain is a structural motif characteristic of proteins involved in chromatin-dependent regulation of transcription. This gene is deleted in Williams-Beuren syndrome, a developmental disorder caused by deletion of multiple genes at 7q11.23. [provided by RefSeq, Jul 2008] (NCBI Entrez Gene Database, 9031)
Link: http://www.ncbi.nlm.nih.gov/gene/9031
Set type: interacting protein
Association: protein-protein associations from low-throughput or high-throughput protein-protein interaction data
Measurement: association by data aggregation

Genes (692):
H2AC14, PPP1R7, PRKCD, AGPS, SF3B1, SCARB2, ASAH1, EIF2B4, H2AJ, IGF2BP3, COPB2, MYH1, SFT2D3, RAB5B, SMAD4, TFRC, H2AC12, PPM1A, NUP50, STAM, DNAJB11, SMARCA2, CLTA, SIRT7, GNAI2,
PPP6R3, TRIM33, TDP1, RBM34, PPP5C, LRP10, TJP2, ACTL6A, TNFAIP8, NUP153, EPHA2, VAMP7, BCLAF1, RAB5A, DGKK, EXOC6, SUGT1, BLOC1S6, SNX2, ANXA11, PHLDA3, CDIPT, EXOC5, WDR36, PITPNA,
CADPS2, EPS8L3, DOCK5, ACAP2, UBR5, PLEK2, GART, PLEKHA5, SUMO1, KRT1, VPS16, STX18, DNMBP, CCND1, SKIL, RAB1A, AIFM1, SEPTIN9, RPS6KA5, PRKAR2A, LAMP1, H1-10, GRIPAP1, TOM1, DUSP3,
MYC, GOSR1, SON, ERGIC1, H2AC19, ASPSCR1, SIGMAR1, OSBPL10, CHMP5, TCF12, SPTBN1, CEBPZ, DNAJB2, TLN1, BDH1, URGCP, H2AX, NUP133, PHB2, SEPTIN14, IGHM, KIF1A, RCOR2, FLNB, ZFPL1,
VAC14, XPO4, XPOT, DOCK6, EPB41L2, YBX2, PDS5B, PPP1R9B, SLC25A42, YLPM1, CBX3, VDR, ATP6V1D, CLTC, RPLP1, EPS8, RAB11B, TM9SF1, PLIN3, CDC5L, SUMO2, UTP4, TRAPPC3, RCN1, SMARCB1,
DNAJA2, CHMP1B, SEPTIN11, DICER1, ANXA9, GEMIN4, UTP14A, C3, H4C6, HHIP, ARL8A, H2AC6, PRKAG1, CDC42, MAPRE1, KIFC1, STARD5, RHD, ATP6V1C2, PLEKHA7, SMN2, PDS5A, ATP6V1B2, VPS4A, IST1,
COPG1, ZFR, RSU1, GCFC2, TP53BP2, SNX1, COG3, FRMPD3, MDN1, RANBP17, PPAN, SEPTIN7, BAZ2A, WASF2, HGS, ADAM10, KLC4, MYH9, SEC16A, ANXA6, CACYBP, KDM1A, CHD4, RAB18, RNF2,
PRAF2, DKC1, CTNND1, GNAS, E2F1, STX12, SEC31A, MAP2K3, KLC1, KLC2, TPX2, VPS33B, NOP56, IGHG1, EXOC4, AP2A1, NDUFA10, GNB1, KIF2A, HEATR1, CDT1, SF3A1, H2AC7, VPS26A, RABL6,
ACOT11, RBM12B-AS1, CHD3, RAB21, ARHGAP35, BCCIP, LGR5, CDK5, SNX14, SYNE2, ATG2B, CPT1A, RAB5C, GPRC5A, NCOR1, MYCBP2, ARL2, ERCC6, COPE, EIF2B3, VPS4B, RALB, SNX3, HNRNPA2B1, MAPK8IP3,
STOML2, ARF4, ERGIC3, SEPTIN8, TIAM1, GNAI3, USE1, SMARCD1, ILKAP, CBX1, RBM28, STX17, CPNE3, ANXA1, HDGF, NUP85, VPS25, H2AC13, SCP2, MAPK9, ACTB, DGKQ, SMAD2, TXLNA, ACP3,
TCF4, RHOT2, SAR1A, SNX13, SEC61B, PLA2G4A, SNX4, DDX27, TXLNG, ATG5, MCCC2, CFL1, DEK, TOP2B, APOL1, ANXA4, KIF4A, GBF1, RAP1A, UTP18, FNBP1L, GOLIM4, BLOC1S5, MYO7B, CBFA2T3,
THRAP3, RCN2, RAB43, SNPH, SYNJ2BP, TAL1, CENPV, VAPA, RACK1, SIN3A, UHRF1, RINT1, ERLIN1, VAMP8, DNM2, ARL6IP1, SSBP4, RALA, RRP12, GCN1, PBRM1, GSK3B, AP1M2, RPL12, HDAC11,
NSMCE3, RAP1GDS1, ATP6V1A, TRRAP, SGK3, EPS8L2, KRT9, VPS37B, SACM1L, RBX1, CCDC50, EXOC1, CANX, MOSPD2, PLEKHA2, ANXA2, TAP2, YBX3, SUPT16H, DIDO1, CDC42BPB, COG4, PML, H2AC20, OBI1,
TRIM24, HLA-C, HOOK1, TTF2, SMC4, MAX, SMARCA1, CNN2, ATP2A3, USP8, EXOC7, PLEKHH1, VTA1, IQGAP3, SKP1, VTI1A, STXBP3, CALR, KIF20B, ARHGEF10L, VPS36, SEPTIN2, NUP93, PNN, PITPNB,
DST, STX4, CSNK1A1, STXBP2, ZNF326, CDK1, CCT3, SNW1, YEATS4, VPS33A, H3C2, ZWINT, UBC, ERLIN2, PTP4A1, SNAP23, SSBP3, CSNK2A2, RUNX1, VAV2, COPZ1, MAPKAPK3, RAB7A, MLF2, STARD10,
RUVBL1, AIDA, TMED10, DYNC1I2, PDCD6, CAB39, DNAJA3, ULK3, USH1C, GOSR2, CTNNB1, ATP6V1H, VPS35, MCM2, GEMIN2, SMC2, PRKAB1, RIMS1, SSRP1, ATAD2, CKAP5, H2BC21, STAMBPL1, FLOT1, RAPGEF4,
CALU, PTK2, MAPK8, SMC1A, HCFC1, NEFH, GLYR1, STX3, PPP2CA, PIK3C2B, RAB35, SF3B2, PIN1, ATP6V0C, TRAPPC4, BLOC1S1, NUP98, WDR33, WRNIP1, PKN2, EXOC2, PTPN1, ZW10, NCAPG, LRCH4,
ANXA3, SWAP70, GDI2, CAD, SMARCD2, IK, FN1, SCAMP1, MAPK14, RAB8A, ATP6V1G1, RAB13, SCAMP2, TTC27, VAMP3, MAD2L1, COMMD3, GNAI1, SMARCC2, ANXA5, SEC23A, LIN7C, SLC25A33, EIF2B1, LMO7,
ARL1, RAB10, MAIP1, HTT, MAPK3, BAG2, RBM22, ATG7, RAB6A, DIAPH1, EXOC8, RAB17, SEPTIN10, RABEP1, IQGAP1, DNAJB6, COPB1, SNX5, RABAC1, ARAP1, PGAM5, DCTN3, RHOT1, IKZF1, EED,
PPP1CB, AHNAK, HJURP, RB1, GRB2, PLEKHF2, RUNX1T1, YAF2, PCNA, RAB33B, ACIN1, HSD17B12, SEC61A1, UCHL3, BCAP29, MVP, SMC3, PIK3R1, HDAC2, GNA11, ARF1, CPNE1, UTP6, CHMP2A, LDB1,
MAPK7, ATP6V1C1, ELMO3, NRAS, NOP2, RACGAP1, NR4A2, STX5, SHB, AKAP8, STAT1, GIGYF2, OR5H6, CISD2, DNAJA1, ZWILCH, PLEKHG3, TAP1, EDC4, ATP6V0D1, APOA1, ACTN4, SRRM2, SCFD1, RBM14,
BCAP31, DYNC1H1, TEC, CDK4, MTOR, PLS1, ESR1, RAN, ATP6V1E1, LYL1, DYNC1LI2, AP3D1, GOPC, CTR9, UNC93B1, TLN2, IPCEF1, EIF2D, VPS29, NIBAN2, SMARCC1, NSD2, DCTN2, KIF5B, HBB,
ARCN1, PHB1, RSF1, PES1, TFIP11, EHD4, SCAMP3, NRBP1, VASP, ADRM1, ZFYVE1, ANXA7, SLC30A9, RAB23, SCFD2, MYBBP1A, AP2B1, SMARCA5, IGKC, RANBP1, EIF2B5, ARID1A, VPS51, SNF8, HNF4A,
BET1, ARHGAP8, CHMP1A, RAP2B, ANKRD11, TRIM28, DNTTIP2, RABL3, BIN1, RRAS2, PDCD11, SMARCA4, VIPAS39, PDCD6IP, ATM, RHOA, TBC1D4, MYO1C, SMARCE1, RAB2A, NSF, H2AC4, DDX20, SAP30, MAP2K4,
PPP6R1, PAXBP1, WASL, PAPPA, LMNA, GAA, LGMN, OSBP, VPS28, USP9X, TCF3, RTN3, RAB19, SSBP2, CCT4, RMND1, SDF4, XPO7, CHAF1A, DYNLL1, NUDC, RAC1, PPP1CA, MBD3, CHAF1B,
HSPA1B, RASL11A, RHEB, ADNP, ECSIT, VPS18, AKT1S1, AGK, SPECC1L, ETV5, STAT3, IQGAP2, SEL1L, CNPY3, ABR, MAPK1, FGD4, MYOF, EXOC3, PSEN1, VAPB, PRPF6, PLEC, POLR2A, RAB9A,
JAK1, STX16, STAG1, CLPB, CHP1, PHIP, DOCK1, PLA2G4B, BAZ1A, HUWE1, WASHC2A, PRKDC, XAB2, MSH6, ZMYM2, SEC22B, TJP1, CBX8, CBFA2T2, POLR1B, NAPG, TAGLN2, POLR2B, AKAP8L, STEAP3,
EIF2B2, EBNA1BP2, SNX12, RIF1, WDR74, SYK, GOLPH3, RANGAP1, PDCD4, MARK2, H2AC25, AP1G1, CASK, RAB3GAP1, PPP4R3A, EHD1, RAB14
